Gene list: PMC4958737-CJP2-2-166-s003.docx-0-CSF1R CSF1R
Species: Homo sapiens
Database: Enrichr library Rummagene kinases
Study: PMC4958737
Set type: gene sets mined from supplementary tables of open-access papers
Resource: https://rummagene.com/

Genes (29):
- CTNNB1 (catenin beta 1)
- DSTYK (dual serine/threonine and tyrosine protein kinase)
- EGFR (epidermal growth factor receptor)
- EPHA3 (EPH receptor A3)
- ERBB2 (erb-b2 receptor tyrosine kinase 2)
- ERBB4 (erb-b2 receptor tyrosine kinase 4)
- FAT4 (FAT atypical cadherin 4)
- FBXW7 (F-box and WD repeat domain containing 7)
- FES (FES proto-oncogene, tyrosine kinase)
- FGFR1 (fibroblast growth factor receptor 1)
- FGFR3 (fibroblast growth factor receptor 3)
- FGR (FGR proto-oncogene, Src family tyrosine kinase)
- FLT3 (fms related receptor tyrosine kinase 3)
- FOXO1 (forkhead box O1)
- GATA3 (GATA binding protein 3)
- GNAS (GNAS complex locus)
- GUCY1A2 (guanylate cyclase 1 soluble subunit alpha 2)
- HIF1A (hypoxia inducible factor 1 subunit alpha)
- HOXA4 (homeobox A4)
- HOXB4 (homeobox B4)
- HOXC4 (homeobox C4)
- HOXD4 (homeobox D4)
- HRAS (HRas proto-oncogene, GTPase)
- IDH1 (isocitrate dehydrogenase (NADP(+)) 1)
- JAK1 (Janus kinase 1)
- JAK2 (Janus kinase 2)
- JAK3 (Janus kinase 3)
- KDR (kinase insert domain receptor)
- KIT (KIT proto-oncogene, receptor tyrosine kinase)
